Organism: Homo sapiens
Source: Enrichr library GWAS Catalog 2025
Set type: genes mapped to variants associated with a trait
Resource: https://www.ebi.ac.uk/gwas

Genes (15):
- ADAMTS9 (ADAM metallopeptidase with thrombospondin type 1 motif 9)
- ALPK3 (alpha kinase 3)
- APOC1 (apolipoprotein C1)
- APOE (apolipoprotein E)
- DCHS2 (dachsous cadherin-related 2)
- HRK (harakiri, BCL2 interacting protein)
- KCNV2 (potassium voltage-gated channel modifier subfamily V member 2)
- LEMD2 (LEM domain nuclear envelope protein 2)
- MLN (motilin)
- NECTIN2 (nectin cell adhesion molecule 2)
- RNFT2 (ring finger protein, transmembrane 2)
- SLC28A1 (solute carrier family 28 member 1)
- TOMM40 (translocase of outer mitochondrial membrane 40)
- VLDLR (very low density lipoprotein receptor)
- ZNF592 (zinc finger protein 592)

Gene set: ALZHEIMERS DISEASE (AGE OF ONSET)
